6-phosphofructokinase complex
Schizosaccharomyces pombe, Gene Ontology annotations

A protein complex that possesses 6-phosphofructokinase activity; homodimeric, homooctameric, and allosteric homotetrameric forms are known.

Identifier: GO:0005945
Parent terms: is a transferase complex, transferring phosphorus-containing groups; part of cytosol
Aspect: cellular component
Evidence codes: IBA biological aspect of ancestor; IDA direct assay; IEA electronic annotation; IPI physical interaction

Genes annotated directly (1):
- pfk1 (6-phosphofructokinase): part of, IDA PMID:11015725; IDA PMID:17643314; IPI PMID:17643314; IBA; 1 more
